competitive fitness: decreased (part 10 of 27)
Saccharomyces cerevisiae S288C, Saccharomyces Genome Database phenotype annotations

The ability of a mutant strain to grow or survive under conditions of direct competition with wild type or other mutants.

Child terms with annotated genes: competitive fitness: decreased (ethanol) (1102); competitive fitness: decreased (nystatin) (126); competitive fitness: decreased (sodium chloride) (94); competitive fitness: decreased (galactose) (20); competitive fitness: decreased (glucitol) (15)

Genes whose perturbation gives this phenotype, continued:
- KIN4 (putative serine/threonine protein kinase KIN4): null, competitive growth, minimal medium, Relative fitness score: 0.945 PMID:18622397
- KIN82: null, homozygous diploid, competitive growth, synthetic oak exudate medium (OAK) PMID:23103169
- KIP1: null, competitive growth, minimal medium, Relative fitness score: 0.953 PMID:18622397; overexpression, competitive growth, decreased abundance within the barFLEX overexpression collection arrayed after 20 generations of poo PMID:23050238
- KIP2: null, homozygous diploid, competitive growth, rich medium (YPD) w/6% ethanol (ETH) PMID:23103169
- KIP3: null, competitive growth, minimal medium, Relative fitness score: 0.988 PMID:18622397; overexpression, competitive growth, decreased abundance within the barFLEX overexpression collection arrayed after 20 generations of poo PMID:23050238; null, homozygous diploid, competitive growth, synthetic complete medium (SC) PMID:23103169
- KKQ8: null, homozygous diploid, competitive growth, synthetic oak exudate medium (OAK) PMID:23103169
- KNS1: null, competitive growth, minimal medium, Relative fitness score: 0.972 PMID:18622397; null, homozygous diploid, competitive growth, glycerol medium (YPG) PMID:23103169; null, homozygous diploid, competitive growth, synthetic complete medium (SC) PMID:23103169; 1 more
- KRE1: null, systematic mutation set, alkaline conditions (pH 8) PMID:12140549; null, competitive growth, minimal medium, Relative fitness score: 0.928 PMID:18622397; null, homozygous diploid, competitive growth, YPD PMID:23103169; 4 more
- KRE2 (alpha-1,2-mannosyltransferase KRE2): null, competitive growth, minimal medium, Relative fitness score: 0.98 PMID:18622397; null, homozygous diploid, competitive growth, synthetic oak exudate medium (OAK) PMID:23103169
- KRE28: null, homozygous diploid, competitive growth, YPD, Relative fitness score: 0.924 PMID:15716499; null, competitive growth, minimal medium, Relative fitness score: 0.737 PMID:18622397; null, homozygous diploid, competitive growth, YPD PMID:23103169; 4 more
- KRE29: reduction of function, competitive growth, minimal medium, Relative fitness score: 0.996 PMID:18622397
- KRE33: reduction of function, competitive growth, minimal medium, Relative fitness score: 0.999 PMID:18622397
- KRE5: reduction of function, competitive growth, minimal medium, Relative fitness score: 0.997 PMID:18622397
- KRE6: null, homozygous diploid, competitive growth, YPD, Relative fitness score: 0.887 PMID:15716499; null, homozygous diploid, competitive growth, YPD PMID:23103169; null, homozygous diploid, competitive growth, glycerol medium (YPG) PMID:23103169; 3 more
- KRR1: reduction of function, competitive growth, minimal medium, Relative fitness score: 0.879 PMID:18622397
- KRS1: reduction of function, competitive growth, minimal medium, Relative fitness score: 0.980 PMID:18622397
- KSP1: null, systematic mutation set, alkaline conditions (pH 8) PMID:12140549; overexpression, competitive growth, decreased abundance within the barFLEX overexpression collection arrayed after 20 generations of poo PMID:23050238; null, homozygous diploid, competitive growth, YPD PMID:23103169; 3 more
- KTI12: null, homozygous diploid, competitive growth, YPD, Relative fitness score: 0.897 PMID:15716499; null, homozygous diploid, competitive growth, YPD (16 h) PMID:16738548; null, competitive growth, minimal medium, Relative fitness score: 0.848 PMID:18622397; 5 more
- KTR1 (alpha-1,2-mannosyltransferase KTR1): null, competitive growth, minimal medium, Relative fitness score: 0.984 PMID:18622397
- KTR2: null, systematic mutation set, synthetic complete medium (SC) PMID:12140549; null, homozygous diploid, competitive growth, rich medium (YPD) w/6% ethanol (ETH) PMID:23103169
- KTR3: null, competitive growth, minimal medium, Relative fitness score: 0.995 PMID:18622397
- KTR4 (putative mannosyltransferase): overexpression, competitive growth, decreased abundance within the barFLEX overexpression collection arrayed after 20 generations of poo PMID:23050238; null, homozygous diploid, competitive growth, synthetic oak exudate medium (OAK) PMID:23103169
- KTR7 (putative mannosyltransferase): null, competitive growth, minimal medium, Relative fitness score: 0.995 PMID:18622397
- KXD1: null, competitive growth, minimal medium, Relative fitness score: 0.971 PMID:18622397; null, homozygous diploid, competitive growth, synthetic oak exudate medium (OAK) PMID:23103169
- LAA1: null, systematic mutation set, alkaline conditions (pH 8) PMID:12140549; null, competitive growth, minimal medium, Relative fitness score: 0.984 PMID:18622397; null, homozygous diploid, competitive growth, glycerol medium (YPG) PMID:23103169
- LAF1: null, competitive growth, minimal medium, Relative fitness score: 0.99 PMID:18622397
- LAG2: null, competitive growth, minimal medium, Relative fitness score: 0.985 PMID:18622397
- LAM1: null, competitive growth, minimal medium, Relative fitness score: 0.995 PMID:18622397
- LAM4 (Lam4p): null, homozygous diploid, competitive growth, synthetic complete medium (SC) PMID:23103169
- LAM5: null, competitive growth, minimal medium, Relative fitness score: 0.967 PMID:18622397; null, homozygous diploid, competitive growth, synthetic oak exudate medium (OAK) PMID:23103169
- LAP2: null, competitive growth, minimal medium, Relative fitness score: 0.977 PMID:18622397; null, homozygous diploid, competitive growth, glycerol medium (YPG) PMID:23103169
- LAP3: null, homozygous diploid, competitive growth, glycerol medium (YPG) PMID:23103169
- LAS1: reduction of function, competitive growth, minimal medium, Relative fitness score: 0.803 PMID:18622397
- LAS17: reduction of function, competitive growth, minimal medium, Relative fitness score: 0.992 PMID:18622397
- LAS21: null, homozygous diploid, competitive growth, YPD, Relative fitness score: 0.907 PMID:15716499; null, homozygous diploid, competitive growth, YPD (16 h) PMID:16738548; null, competitive growth, minimal medium, Relative fitness score: 0.938 PMID:18622397; 5 more
- LAT1: null, homozygous diploid, competitive growth, YPD (16 h) PMID:16738548; null, competitive growth, minimal medium, Relative fitness score: 0.974 PMID:18622397; null, homozygous diploid, competitive growth, glycerol medium (YPG) PMID:23103169; 2 more
- LCB3: null, systematic mutation set, synthetic complete medium (SC) PMID:12140549
- LCB4: null, competitive growth, minimal medium, Relative fitness score: 0.994 PMID:18622397
- LCB5: null, homozygous diploid, competitive growth, YPD, Relative fitness score: 0.735 PMID:15716499; null, homozygous diploid, competitive growth, YPD PMID:23103169; null, homozygous diploid, competitive growth, glycerol medium (YPG) PMID:23103169; 3 more
- LCD1: reduction of function, competitive growth, minimal medium, Relative fitness score: 0.910 PMID:18622397
- LCL1: null, homozygous diploid, competitive growth, synthetic oak exudate medium (OAK) PMID:23103169
- LCL3 (Lcl3p): null, competitive growth, minimal medium, Relative fitness score: 0.947 PMID:18622397; overexpression, competitive growth, decreased abundance within the barFLEX overexpression collection arrayed after 20 generations of poo PMID:23050238
- LDB16: null, homozygous diploid, competitive growth, YPD PMID:23103169; null, homozygous diploid, competitive growth, synthetic complete medium (SC) PMID:23103169; null, homozygous diploid, competitive growth, synthetic oak exudate medium (OAK) PMID:23103169
- LDB17: null, systematic mutation set, alkaline conditions (pH 8) PMID:12140549; null, competitive growth, minimal medium, Relative fitness score: 0.983 PMID:18622397
- LDB18: null, competitive growth, minimal medium, Relative fitness score: 0.972 PMID:18622397; null, homozygous diploid, competitive growth, YPD PMID:23103169; null, homozygous diploid, competitive growth, glycerol medium (YPG) PMID:23103169; 3 more
- LDB19: null, homozygous diploid, competitive growth, YPD, Relative fitness score: 0.957 PMID:15716499; null, homozygous diploid, competitive growth, YPD (16 h) PMID:16738548; null, competitive growth, minimal medium, Relative fitness score: 0.948 PMID:18622397; 5 more
- LDB7: null, systematic mutation set, alkaline conditions (pH 8) PMID:12140549; null, homozygous diploid, competitive growth, YPD, Relative fitness score: 0.966 PMID:15716499; null, homozygous diploid, competitive growth, YPD PMID:23103169; 4 more
- LDM1: null, competitive growth, minimal medium, Relative fitness score: 0.976 PMID:18622397
- LDO16: null, competitive growth, minimal medium, Relative fitness score: 0.994 PMID:18622397
- LDS2: null, competitive growth, minimal medium, Relative fitness score: 0.998 PMID:18622397
- LEA1: null, homozygous diploid, competitive growth, YPD, Relative fitness score: 0.881 PMID:15716499; null, competitive growth, minimal medium, Relative fitness score: 0.706 PMID:18622397; null, homozygous diploid, competitive growth, YPD PMID:23103169; 4 more
- LEC1: null, competitive growth, minimal medium, Relative fitness score: 0.986 PMID:18622397
- LEE1: null, competitive growth, minimal medium, Relative fitness score: 0.987 PMID:18622397
- LEM3: null, systematic mutation set, alkaline conditions (pH 8) PMID:12140549; null, homozygous diploid, competitive growth, YPD, Relative fitness score: 0.97 PMID:15716499; null, homozygous diploid, competitive growth, synthetic complete medium (SC) PMID:23103169; 1 more
- LEO1: null, systematic mutation set, alkaline conditions (pH 8) PMID:12140549; null, homozygous diploid, competitive growth, YPD, Relative fitness score: 0.973 PMID:15716499; null, competitive growth, minimal medium, Relative fitness score: 0.863 PMID:18622397; 5 more
- LEU1: null, competitive growth, minimal medium, Relative fitness score: 0.997 PMID:18622397
- LEU3: null, systematic mutation set, alkaline conditions (pH 8) PMID:12140549; null, systematic mutation set, synthetic medium (synthetic complete - trp medium) PMID:12140549; null, homozygous diploid, competitive growth, rich medium (YPD) w/6% ethanol (ETH) PMID:23103169
- LEU9: null, homozygous diploid, competitive growth, synthetic oak exudate medium (OAK) PMID:23103169
- LFT1: null, competitive growth, minimal medium, Relative fitness score: 0.999 PMID:18622397
- LGE1: null, homozygous diploid, competitive growth, YPD, Relative fitness score: 0.967 PMID:15716499; null, competitive growth, minimal medium, Relative fitness score: 0.826 PMID:18622397; null, homozygous diploid, competitive growth, YPD PMID:23103169; 4 more
- LHP1: null, homozygous diploid, competitive growth, synthetic oak exudate medium (OAK) PMID:23103169
- LHS1: null, homozygous diploid, competitive growth, YPD, Relative fitness score: 0.901 PMID:15716499; null, homozygous diploid, competitive growth, YPD (16 h) PMID:16738548; null, competitive growth, minimal medium, Relative fitness score: 0.993 PMID:18622397; 4 more
- LIA1: null, competitive growth, minimal medium, Relative fitness score: 0.875 PMID:18622397; null, homozygous diploid, competitive growth, YPD PMID:23103169; null, homozygous diploid, competitive growth, glycerol medium (YPG) PMID:23103169; 3 more
- LIN1: null, competitive growth, minimal medium, Relative fitness score: 0.962 PMID:18622397; null, homozygous diploid, competitive growth, rich medium (YPD) w/6% ethanol (ETH) PMID:23103169; null, homozygous diploid, competitive growth, synthetic oak exudate medium (OAK) PMID:23103169
- LIP2: null, homozygous diploid, competitive growth, YPD, Relative fitness score: 0.919 PMID:15716499; null, homozygous diploid, competitive growth, YPD (16 h) PMID:16738548; null, competitive growth, minimal medium, Relative fitness score: 0.963 PMID:18622397; 3 more
- LIP5: null, homozygous diploid, competitive growth, YPD, Relative fitness score: 0.903 PMID:15716499; null, competitive growth, minimal medium, Relative fitness score: 0.878 PMID:18622397; null, homozygous diploid, competitive growth, YPD PMID:23103169; 4 more
- LMO1 (Lmo1p): null, homozygous diploid, competitive growth, YPD, Relative fitness score: 0.96 PMID:15716499; null, competitive growth, minimal medium, Relative fitness score: 0.954 PMID:18622397; null, homozygous diploid, competitive growth, YPD PMID:23103169; 3 more
- LOA1: null, homozygous diploid, competitive growth, YPD, Relative fitness score: 0.912 PMID:15716499; null, homozygous diploid, competitive growth, YPD PMID:23103169; null, homozygous diploid, competitive growth, glycerol medium (YPG) PMID:23103169; 3 more
- LOC1: null, heterozygous diploid, competitive growth, YPD, Relative fitness score: 0.962 PMID:15716499; null, homozygous diploid, competitive growth, YPD, Relative fitness score: 0.834 PMID:15716499; null, homozygous diploid, competitive growth, YPD PMID:23103169; 4 more
- LOG1: null, competitive growth, minimal medium, Relative fitness score: 0.999 PMID:18622397
- LOS1: null, competitive growth, minimal medium, Relative fitness score: 0.981 PMID:18622397; null, homozygous diploid, competitive growth, YPD PMID:23103169; null, homozygous diploid, competitive growth, glycerol medium (YPG) PMID:23103169; 1 more
- LOT5: null, competitive growth, minimal medium, Relative fitness score: 0.997 PMID:18622397; null, homozygous diploid, competitive growth, synthetic complete medium (SC) PMID:23103169
- LPD1: null, homozygous diploid, competitive growth, YPD, Relative fitness score: 0.86 PMID:15716499; null, homozygous diploid, competitive growth, YPD (16 h) PMID:16738548; null, competitive growth, minimal medium, Relative fitness score: 0.938 PMID:18622397; 5 more
- LPL1: null, homozygous diploid, competitive growth, rich medium (YPD) w/6% ethanol (ETH) PMID:23103169; null, homozygous diploid, competitive growth, conditions that mimic Phase II of a batch fermentation (equi PMID:24040173
- LPP1: null, competitive growth, minimal medium, Relative fitness score: 0.998 PMID:18622397
- LPX1: null, competitive growth, minimal medium, Relative fitness score: 0.985 PMID:18622397
- LRG1: null, competitive growth, minimal medium, Relative fitness score: 0.929 PMID:18622397; null, homozygous diploid, competitive growth, glycerol medium (YPG) PMID:23103169
- LRO1: null, competitive growth, minimal medium, Relative fitness score: 0.978 PMID:18622397
- LRP1: null, heterozygous diploid, competitive growth, YPD, Relative fitness score: 0.977 PMID:15716499; null, homozygous diploid, competitive growth, YPD, Relative fitness score: 0.81 PMID:15716499; null, competitive growth, minimal medium, Relative fitness score: 0.737 PMID:18622397; 4 more
- LRS4: null, homozygous diploid, competitive growth, YPD, Relative fitness score: 0.92 PMID:15716499; null, competitive growth, minimal medium, Relative fitness score: 0.862 PMID:18622397; null, homozygous diploid, competitive growth, YPD PMID:23103169; 4 more
- LSB1: null, competitive growth, minimal medium, Relative fitness score: 0.998 PMID:18622397
- LSC1: null, competitive growth, minimal medium, Relative fitness score: 0.975 PMID:18622397; null, homozygous diploid, competitive growth, glycerol medium (YPG) PMID:23103169
- LSC2: null, competitive growth, minimal medium, Relative fitness score: 0.997 PMID:18622397; null, homozygous diploid, competitive growth, glycerol medium (YPG) PMID:23103169; null, homozygous diploid, competitive growth, synthetic oak exudate medium (OAK) PMID:23103169
- LSM1: null, homozygous diploid, competitive growth, YPD, Relative fitness score: 0.902 PMID:15716499; null, homozygous diploid, competitive growth, YPD (16 h) PMID:16738548; null, competitive growth, minimal medium, Relative fitness score: 0.974 PMID:18622397; 5 more
- LSM6: null, homozygous diploid, competitive growth, YPD, Relative fitness score: 0.84 PMID:15716499; null, competitive growth, minimal medium, Relative fitness score: 0.807 PMID:18622397; null, homozygous diploid, competitive growth, YPD PMID:23103169; 4 more
- LSM7 (Sm-like protein LSM7): null, homozygous diploid, competitive growth, YPD, Relative fitness score: 0.914 PMID:15716499; null, competitive growth, minimal medium, Relative fitness score: 0.88 PMID:18622397; null, homozygous diploid, competitive growth, YPD PMID:23103169; 4 more
- LSM8 (U4/U6-U5 snRNP complex subunit LSM8): reduction of function, competitive growth, minimal medium, Relative fitness score: 0.995 PMID:18622397
- LSP1: null, competitive growth, minimal medium, Relative fitness score: 0.969 PMID:18622397
- LST4: null, homozygous diploid, competitive growth, YPD, Relative fitness score: 0.958 PMID:15716499; null, competitive growth, minimal medium, Relative fitness score: 0.928 PMID:18622397; null, homozygous diploid, competitive growth, YPD PMID:23103169; 3 more
- LST7: null, systematic mutation set, synthetic medium (synthetic complete - trp medium) PMID:12140549; null, homozygous diploid, competitive growth, YPD, Relative fitness score: 0.968 PMID:15716499; null, homozygous diploid, competitive growth, YPD PMID:23103169; 3 more
- LTE1: null, homozygous diploid, competitive growth, YPD (16 h) PMID:16738548; null, homozygous diploid, competitive growth, YPD PMID:23103169; null, homozygous diploid, competitive growth, glycerol medium (YPG) PMID:23103169; 2 more
- LTO1: reduction of function, competitive growth, minimal medium, Relative fitness score: 0.975 PMID:18622397
- LTP1: null, competitive growth, minimal medium, Relative fitness score: 0.998 PMID:18622397
- LTV1 (ribosome biogenesis protein LTV1): null, homozygous diploid, competitive growth, YPD, Relative fitness score: 0.841 PMID:15716499; null, homozygous diploid, competitive growth, YPD PMID:23103169; null, homozygous diploid, competitive growth, glycerol medium (YPG) PMID:23103169; 3 more
- LUG1: null, competitive growth, minimal medium, Relative fitness score: 0.993 PMID:18622397
- LYP1 (lysine permease): null, systematic mutation set, alkaline conditions (pH 8) PMID:12140549
- LYS1: null, systematic mutation set, synthetic complete medium (SC) PMID:12140549; null, systematic mutation set, synthetic medium (minimal +his/leu/ura medium) PMID:12140549; null, systematic mutation set, synthetic medium (synthetic complete - lys medium) PMID:12140549; 1 more
- LYS12: null, systematic mutation set, synthetic medium (minimal +his/leu/ura medium) PMID:12140549; null, systematic mutation set, synthetic medium (synthetic complete - lys medium) PMID:12140549; null, homozygous diploid, competitive growth, synthetic complete medium (SC) PMID:23103169
- LYS14: null, systematic mutation set, synthetic medium (minimal +his/leu/ura medium) PMID:12140549; null, systematic mutation set, synthetic medium (synthetic complete - lys medium) PMID:12140549; overexpression, competitive growth, decreased abundance within the barFLEX overexpression collection arrayed after 20 generations of poo PMID:23050238; 2 more
- LYS20: null, competitive growth, minimal medium, Relative fitness score: 0.974 PMID:18622397; null, homozygous diploid, competitive growth, conditions that mimic Phase II of a batch fermentation (equi PMID:24040173
- LYS21: null, competitive growth, minimal medium, Relative fitness score: 0.948 PMID:18622397
- LYS4: null, systematic mutation set, synthetic medium (minimal +his/leu/ura medium) PMID:12140549; null, systematic mutation set, synthetic medium (synthetic complete - lys medium) PMID:12140549
- LYS5: null, systematic mutation set, synthetic medium (minimal +his/leu/ura medium) PMID:12140549; null, systematic mutation set, synthetic medium (synthetic complete - lys medium) PMID:12140549; null, homozygous diploid, competitive growth, synthetic complete medium (SC) PMID:23103169
- LYS9: null, systematic mutation set, synthetic medium (minimal +his/leu/ura medium) PMID:12140549; null, systematic mutation set, synthetic medium (synthetic complete - lys medium) PMID:12140549; null, homozygous diploid, competitive growth, YPD, Relative fitness score: 0.949 PMID:15716499
- MAC1: null, homozygous diploid, competitive growth, YPD, Relative fitness score: 0.959 PMID:15716499; null, competitive growth, minimal medium, Relative fitness score: 0.954 PMID:18622397; null, homozygous diploid, competitive growth, YPD PMID:23103169; 3 more
- MAD1: null, homozygous diploid, competitive growth, YPD PMID:23103169; null, homozygous diploid, competitive growth, rich medium (YPD) w/6% ethanol (ETH) PMID:23103169; null, homozygous diploid, competitive growth, synthetic complete medium (SC) PMID:23103169
- MAD2: null, competitive growth, minimal medium, Relative fitness score: 0.996 PMID:18622397; null, homozygous diploid, competitive growth, YPD PMID:23103169; null, homozygous diploid, competitive growth, rich medium (YPD) w/6% ethanol (ETH) PMID:23103169; 2 more
- MAD3: null, competitive growth, minimal medium, Relative fitness score: 0.997 PMID:18622397
- MAF1: null, systematic mutation set, alkaline conditions (pH 8) PMID:12140549; null, competitive growth, minimal medium, Relative fitness score: 0.996 PMID:18622397; null, homozygous diploid, competitive growth, glycerol medium (YPG) PMID:23103169; 1 more
- MAG2: null, competitive growth, minimal medium, Relative fitness score: 0.952 PMID:18622397; null, homozygous diploid, competitive growth, YPD PMID:23103169
- MAK10: null, competitive growth, minimal medium, Relative fitness score: 0.952 PMID:18622397; null, homozygous diploid, competitive growth, YPD PMID:23103169; null, homozygous diploid, competitive growth, glycerol medium (YPG) PMID:23103169; 2 more
- MAK11: reduction of function, competitive growth, minimal medium, Relative fitness score: 0.991 PMID:18622397
- MAK3: null, competitive growth, minimal medium, Relative fitness score: 0.919 PMID:18622397; null, homozygous diploid, competitive growth, glycerol medium (YPG) PMID:23103169; null, homozygous diploid, competitive growth, rich medium (YPD) w/6% ethanol (ETH) PMID:23103169; 1 more
- MAK31: null, competitive growth, minimal medium, Relative fitness score: 0.902 PMID:18622397; null, homozygous diploid, competitive growth, glycerol medium (YPG) PMID:23103169; null, homozygous diploid, competitive growth, rich medium (YPD) w/6% ethanol (ETH) PMID:23103169; 1 more
- MAL11: null, systematic mutation set, synthetic medium (synthetic complete - trp medium) PMID:12140549; null, competitive growth, minimal medium, Relative fitness score: 0.999 PMID:18622397; null, homozygous diploid, competitive growth, YPD PMID:23103169; 3 more
- MAL12 (alpha-glucosidase MAL12): null, competitive growth, minimal medium, Relative fitness score: 0.996 PMID:18622397
- MAL13: null, competitive growth, minimal medium, Relative fitness score: 0.999 PMID:18622397
- MAL31: null, competitive growth, minimal medium, Relative fitness score: 0.995 PMID:18622397; null, homozygous diploid, competitive growth, YPD PMID:23103169; null, homozygous diploid, competitive growth, glycerol medium (YPG) PMID:23103169; 2 more
- MAL33 (transcription factor MAL33): null, competitive growth, minimal medium, Relative fitness score: 0.999 PMID:18622397; null, homozygous diploid, competitive growth, rich medium (YPD) w/6% ethanol (ETH) PMID:23103169; null, homozygous diploid, competitive growth, synthetic oak exudate medium (OAK) PMID:23103169
- MAM3: null, homozygous diploid, competitive growth, rich medium (YPD) w/6% ethanol (ETH) PMID:23103169; null, homozygous diploid, competitive growth, synthetic complete medium (SC) PMID:23103169
- MAM33: null, homozygous diploid, competitive growth, YPD, Relative fitness score: 0.862 PMID:15716499; null, homozygous diploid, competitive growth, glycerol medium (YPG) PMID:23103169; null, homozygous diploid, competitive growth, rich medium (YPD) w/6% ethanol (ETH) PMID:23103169
- MAP1: null, homozygous diploid, competitive growth, YPD, Relative fitness score: 0.891 PMID:15716499; null, homozygous diploid, competitive growth, YPD PMID:23103169; null, homozygous diploid, competitive growth, glycerol medium (YPG) PMID:23103169; 3 more
- MAP2: null, competitive growth, minimal medium, Relative fitness score: 0.992 PMID:18622397
- MAS1: reduction of function, competitive growth, minimal medium, Relative fitness score: 0.997 PMID:18622397
- MAY24: null, systematic mutation set, alkaline conditions (pH 8) PMID:12140549; null, competitive growth, minimal medium, Relative fitness score: 0.963 PMID:18622397; null, homozygous diploid, competitive growth, glycerol medium (YPG) PMID:23103169; 2 more
- MBA1: null, competitive growth, minimal medium, Relative fitness score: 0.989 PMID:18622397; null, homozygous diploid, competitive growth, glycerol medium (YPG) PMID:23103169; null, homozygous diploid, competitive growth, rich medium (YPD) w/6% ethanol (ETH) PMID:23103169
- MBB1: null, homozygous diploid, competitive growth, synthetic oak exudate medium (OAK) PMID:23103169
- MBF1: null, competitive growth, minimal medium, Relative fitness score: 0.983 PMID:18622397; null, homozygous diploid, competitive growth, synthetic complete medium (SC) PMID:23103169; null, homozygous diploid, competitive growth, synthetic oak exudate medium (OAK) PMID:23103169
- MBP1: null, homozygous diploid, competitive growth, YPD, Relative fitness score: 0.838 PMID:15716499; null, homozygous diploid, competitive growth, YPD (16 h) PMID:16738548; null, competitive growth, minimal medium, Relative fitness score: 0.952 PMID:18622397; 4 more
- MBR1 (Mbr1p): null, homozygous diploid, competitive growth, glycerol medium (YPG) PMID:23103169; null, homozygous diploid, competitive growth, synthetic oak exudate medium (OAK) PMID:23103169
- MCA1: null, competitive growth, minimal medium, Relative fitness score: 0.999 PMID:18622397; null, homozygous diploid, competitive growth, synthetic oak exudate medium (OAK) PMID:23103169
- MCD1: reduction of function, competitive growth, minimal medium, Relative fitness score: 0.997 PMID:18622397
- MCD4: overexpression, competitive growth, decreased abundance within the barFLEX overexpression collection arrayed after 20 generations of poo PMID:23050238
- MCH4: null, competitive growth, minimal medium, Relative fitness score: 0.954 PMID:18622397; null, homozygous diploid, competitive growth, YPD PMID:23103169; null, homozygous diploid, competitive growth, rich medium (YPD) w/6% ethanol (ETH) PMID:23103169; 1 more
- MCH5: null, competitive growth, minimal medium, Relative fitness score: 0.991 PMID:18622397
- MCK1: null, competitive growth, minimal medium, Relative fitness score: 0.918 PMID:18622397; null, homozygous diploid, competitive growth, YPD PMID:23103169; null, homozygous diploid, competitive growth, rich medium (YPD) w/6% ethanol (ETH) PMID:23103169; 2 more
- MCM10: reduction of function, competitive growth, minimal medium, Relative fitness score: 0.997 PMID:18622397
- MCM16: null, competitive growth, minimal medium, Relative fitness score: 0.987 PMID:18622397; null, homozygous diploid, competitive growth, YPD PMID:23103169; null, homozygous diploid, competitive growth, rich medium (YPD) w/6% ethanol (ETH) PMID:23103169; 1 more
- MCM2: null, heterozygous diploid, competitive growth, YPD, Relative fitness score: 0.975 PMID:15716499; reduction of function, competitive growth, minimal medium, Relative fitness score: 0.999 PMID:18622397
- MCM21: null, homozygous diploid, competitive growth, YPD, Relative fitness score: 0.928 PMID:15716499; null, homozygous diploid, competitive growth, YPD (16 h) PMID:16738548; null, competitive growth, minimal medium, Relative fitness score: 0.973 PMID:18622397
- MCM22: null, competitive growth, minimal medium, Relative fitness score: 0.999 PMID:18622397; null, homozygous diploid, competitive growth, YPD PMID:23103169; null, homozygous diploid, competitive growth, rich medium (YPD) w/6% ethanol (ETH) PMID:23103169; 2 more
- MCM3: reduction of function, competitive growth, minimal medium, Relative fitness score: 0.997 PMID:18622397
- MCM5: reduction of function, competitive growth, minimal medium, Relative fitness score: 0.995 PMID:18622397
- MCM6: reduction of function, competitive growth, minimal medium, Relative fitness score: 0.996 PMID:18622397
- MCM7: null, heterozygous diploid, competitive growth, YPD, Relative fitness score: 0.955 PMID:15716499; reduction of function, competitive growth, minimal medium, Relative fitness score: 0.990 PMID:18622397
- MCO32: null, competitive growth, minimal medium, Relative fitness score: 0.999 PMID:18622397
- MCP1: null, homozygous diploid, competitive growth, synthetic oak exudate medium (OAK) PMID:23103169
- MCT1: null, homozygous diploid, competitive growth, YPD, Relative fitness score: 0.872 PMID:15716499; null, homozygous diploid, competitive growth, YPD (16 h) PMID:16738548; null, competitive growth, minimal medium, Relative fitness score: 0.84 PMID:18622397; 5 more
- MCX1: null, competitive growth, minimal medium, Relative fitness score: 0.952 PMID:18622397
- MCY1: null, competitive growth, minimal medium, Relative fitness score: 0.983 PMID:18622397; null, homozygous diploid, competitive growth, YPD PMID:23103169; null, homozygous diploid, competitive growth, glycerol medium (YPG) PMID:23103169; 3 more
- MDE1: null, competitive growth, minimal medium, Relative fitness score: 0.999 PMID:18622397
- MDH1: null, homozygous diploid, competitive growth, glycerol medium (YPG) PMID:23103169
- MDH2: null, competitive growth, minimal medium, Relative fitness score: 0.996 PMID:18622397
- MDH3 (malate dehydrogenase MDH3): null, competitive growth, minimal medium, Relative fitness score: 0.994 PMID:18622397
- MDJ1: null, homozygous diploid, competitive growth, YPD, Relative fitness score: 0.859 PMID:15716499; null, homozygous diploid, competitive growth, YPD PMID:23103169; null, homozygous diploid, competitive growth, glycerol medium (YPG) PMID:23103169; 3 more
- MDJ2: null, competitive growth, minimal medium, Relative fitness score: 0.998 PMID:18622397
- MDL2: null, competitive growth, minimal medium, Relative fitness score: 0.992 PMID:18622397; overexpression, competitive growth, decreased abundance within the barFLEX overexpression collection arrayed after 20 generations of poo PMID:23050238; null, homozygous diploid, competitive growth, glycerol medium (YPG) PMID:23103169; 2 more
- MDM1: null, competitive growth, minimal medium, Relative fitness score: 0.963 PMID:18622397
- MDM10: overexpression, competitive growth, decreased abundance within the barFLEX overexpression collection arrayed after 20 generations of poo PMID:23050238
